microRNA set: cilium assembly (GO:0060271)
Species: Rattus norvegicus
Database: miEAA, GO Annotations indirect mature

microRNAs (3):
rno-miR-34a-3p rno-miR-34a-5p rno-miR-9a-5p
